GO term: S-methyl-5-thioadenosine phosphorylase activity
Species: Bos taurus
Database: Gene Ontology annotations
Description: Catalysis of the reaction: 5'-methylthioadenosine + phosphate = adenine + 5-methylthio-D-ribose 1-phosphate.
Identifier: GO:0017061
Synonyms: 5'-methylthioadenosine phosphorylase activity
Parent terms: is a purine-nucleoside phosphorylase activity
Aspect: molecular function
Evidence codes: IBA biological aspect of ancestor; IDA direct assay; IEA electronic annotation

Genes annotated directly (2):
- LACC1 (laccase domain containing 1): enables, IEA; IBA
- MTAP (methylthioadenosine phosphorylase): enables, IDA PMID:2108157; IEA; IBA
